larval protocerebral CCAP neuron
Drosophila melanogaster, Alliance of Genome Resources curated wild-type expression

Larval neuron that expresses CCAP (Crustacean cardioactive peptide) (FBgn0039007) and whose soma is near the protocerebrum. There are two of these neurons in each hemisphere.

Identifier: FBbt:00111342
Synonyms: larval CCAP MP neuron; larval CCAP protocerebrum neuron; MP4-5
Parent terms: is a supraesophageal ganglion neuron; is a neurosecretory cell of larval brain; is a larval CCAP neuron

Genes expressed here (1):
- CCAP (Crustacean cardioactive peptide): (P-stage, in situ reporter) PMID:23914156; (third instar larval stage, in situ reporter) PMID:23914156
